Organism: Homo sapiens
Source: Harmonizome dataset GO Biological Process Annotations 2015
Set type: biological process

Genes (8):
- CAB39 (calcium binding protein 39)
- ITGA2 (integrin subunit alpha 2)
- MYLK (myosin light chain kinase)
- OXSR1 (oxidative stress responsive kinase 1)
- SLC12A6 (solute carrier family 12 member 6)
- STK39 (serine/threonine kinase 39)
- TRPV4 (transient receptor potential cation channel subfamily V member 4)
- TSPO (translocator protein)

Set: hypotonic response
Any process that results in a change in state or activity of a cell or an organism (in terms of movement, secretion, enzyme production, gene expression, etc.) as a result of detection of, or exposure to, a hypotonic environment, i.e. an environment with a lower concentration of solutes than the organism or cell. (Gene Ontology, GO_0006971)
Link: http://amigo.geneontology.org/amigo/term/GO:0006971
